GNG13 (Homo sapiens): relations recorded in MSigDB transcription factor motif sets

GNG13 has its expression controlled by LMO2; SP1; TCF3.